NCIH2172
Homo sapiens, Harmonizome dataset CCLE Cell Line Gene Mutation Profiles

disease: non-small cell lung cancer (Cell Line Ontology, CLO_0008061)

Set type: cell line
Association: gene-cell line associations by mutation of gene in cell line
Measurement: gene mutation by hybrid capture sequencing

Genes (224):
ADAM17, ADAM22, ADAM28, ADAMTS19, ADAMTS2, ADAMTS20, ADARB2, ADCK1, ADGRG4, AKAP12, AKAP6, ARFGEF1, ARHGAP29, ARID1A, ASTN1, ATM, ATP10A, BCKDK, BCL11B, BCR, BIK, BIRC6, BMP4, BRSK2, CAMK1,
CASK, CCDC6, CCR6, CD40, CD79B, CDH11, CDK5, CHD8, CIC, CLTCL1, CNTN5, CNTN6, COL18A1, COL3A1, COPS5, COQ8B, CSMD3, CTTN, CYP17A1, CYP24A1, DACH1, DGKB, DICER1, DIP2C, DNAH8,
DST, DTX1, DVL1, EGFR, EIF3H, EPHA3, EPHA5, EPHA6, EPHA7, EPHB6, EPS15, ERBB4, ERCC2, ERCC3, ERLIN2, ESR1, ETV1, FBN2, FBXW7, FGFR3, FLI1, FLNA, FLT3, FLT4, FOXP1,
FSCB, GAK, GHR, GMPS, GPC3, GRB7, GRIA3, GUCY1A2, GUCY2F, HECW1, HERC2, HGF, HIF1A, HIPK2, HOXD10, HOXD13, IFNA2, IL18BP, ILK, INHBA, INSRR, ITK, ITPR2, JUND, KAT6B,
KDR, KLK7, KSR2, LATS2, LMTK2, LRP1B, LRRK2, MAML3, MAP3K1, MAP3K13, MAP3K14, MAP3K5, MAP3K6, MAPKBP1, MARK4, MAST4, MCM3AP-AS1, MTMR11, MYH10, MYLK, NAV3, NCAM1, NCAPD3, NCOA3, NEK3,
NFATC1, NFKB2, NIM1K, NPAP1, NPR1, NR1H2, NR4A3, NTRK3, NUTM1, OBSCN, OLFM4, OMG, P4HB, PASK, PAX3, PCDH15, PDE4DIP, PGAP3, PIK3C2G, PIP5K1A, PKHD1, PKN3, PML, PPARGC1A, PPP1R3A,
PREX2, PRKACG, PRKCA, PRKDC, PRKG2, PXDN, RAG1, RANBP17, RAPGEF2, RASA3, RASGRF1, RB1, RECQL4, REM1, RHOA, RIMS2, ROBO2, ROR2, RPS6, RPS6KL1, RUNX2, SACS, SIK1, SMURF1, SMURF2,
SORL1, SPEN, SPP1, STAT5A, STK31, STK4, SULF2, TAB1, TAOK2, TCF21, TCL1A, TEK, TGFB1, TGFB2, TGFBR1, THBS3, THRAP3, TIAM1, TLR4, TMEM123, TNFRSF12A, TNIK, TNK2, TNNI3K, TNRC6B,
TOP2B, TP63, TRIM33, TRIM42, TRIM67, TRIO, TRPM6, TRPM8, TRPS1, TSHR, TTBK1, TTN, UBE2O, UBE3B, ULK4, VEGFC, WAS, WDHD1, WEE2, WNK2, WT1, YES1, ZAP70, ZNF331
